Disease: Myelodysplasia, CTCAE
Species: Homo sapiens
Database: DisGeNET, all sources
UMLS: C1963099
Class: Finding

Score 0.1 to 0.3 (68):
ATRX, BRCA1, BRAF, BRCA2, BUB1, BUB1B, CALR, RUNX1, DKC1, ELANE, ERCC4, FANCA, FANCC, FANCD2, FANCE, FANCB, FANCF, FANCG, GATA2, GFI1, JAK2, KIT, LIG4, MPL, PIGA,
PTPN11, RAD51, RAD51C, RAF1, RPS14, RPS19, SRSF2, SMARCD2, SRP54, SRP72, TERC, TERT, THPO, TP53, XRCC2, GFI1B, BUB3, TRIP13, RECQL4, CEP57, GINS1, SH2B3, TCIRG1, HAX1, MAD2L2,
NBEAL2, SF3B1, TINF2, UBE2T, SBDS, DDX41, TET2, FANCL, RFWD3, FANCI, FANCM, EFL1, PALB2, BRIP1, SLX4, DNAJC21, NAGS, ASXL1
